Organism: Homo sapiens
Source: Harmonizome dataset ENCODE Transcription Factor Binding Site Profiles
Set type: transcription factor binding site profile
Association: gene-transcription factor binding site profile associations by binding of transcription factor near transcription start site of gene in cell line
Measurement: transcription factor DNA-binding by ChIP-seq

Genes (2842):
A4GALT, AAK1, AARD, AATF, ABCB4, ABCB8, ABCC5, ABCG2, ABHD11, ABHD16B, ABHD17C, ABI3, ABLIM3, ABO, ABR, ABRA, ABRACL, ABTB2, ACAA1, ACAD10, ACADL, ACAN, ACE, ACHE, ACOT11,
ACOXL, ACP7, ACSL6, ACSS1, ACTA2, ACTB, ACTL6B, ACTL7B, ACVR1C, ACY3, ADAM11, ADAM19, ADAM23, ADAMTS10, ADAMTS12, ADAMTS20, ADAMTS5, ADAMTS7, ADAMTS8, ADAMTSL3, ADAP1, ADAP2, ADARB1, ADARB2, ADCK5,
ADCY1, ADCY2, ADD2, ADGRA1, ADGRA3, ADGRB1, ADGRD1, ADGRG6, ADM, ADORA2A, ADRA1A, ADRA1B, ADRA2C, AEN, AFG2B, AFG3L2, AGK, AGO2, AHNAK, AIFM3, AIRIM, AKAIN1, AKAP12, AKAP7, ALDH1A2,
ALDH1L1, ALDH4A1, ALG3, ALKAL1, ALOX15, ALOX5, ALOXE3, ALPL, ALS2CL, ALX1, ALX3, ALX4, AMDHD1, AMER2, AMER3, AMIGO1, AMIGO2, AMMECR1, AMOTL1, AMOTL2, AMPH, ANGPTL2, ANK1, ANKH, ANKK1,
ANKRD12, ANKRD18DP, ANKRD30BL, ANKRD33B, ANKRD34B, ANKRD34C, ANKRD44, ANKRD6, ANKRD63, ANKRD7, ANO6, ANO8, ANP32B, ANTKMT, ANTXR2, ANXA11, ANXA2, AOC4P, AP3B1, AP3B2, AP4B1, AP4E1, APBB3, APC2, APCDD1,
APCDD1L, APEX2, APLN, APOA4, APOO, APRT, ARF6, ARFGEF3, ARHGAP22, ARHGAP26, ARHGAP36, ARHGAP40, ARHGAP6, ARHGDIA, ARHGEF10L, ARHGEF11, ARHGEF17, ARHGEF26, ARHGEF26-AS1, ARHGEF28, ARHGEF33, ARHGEF4, ARHGEF7, ARID2, ARID3C,
ARID4B, ARL15, ARL6IP4, ARL6IP6, ARL8A, ARLN, ARMCX1, ARNT2, ARPC5, ARPIN, ARPIN-AP3S2, ARRDC1-AS1, ART3, ARV1, ARVCF, ARX, ASAP1, ASAP2, ASCL1, ASCL4, ASIC2, ATL3, ATOH1, ATOH8, ATP10A,
ATP2A2, ATP2B2, ATP2C2, ATP4B, ATP6V0A4, ATP6V0C, ATP6V1C2, ATP6V1F, ATP7A, ATP8B1, ATXN1, AUTS2, AVEN, AVPR1A, AVPR1B, B3GALNT2, B3GALT5-AS1, B3GAT2, B4GALNT3, BAALC, BAALC-AS2, BACH2, BAIAP2L1, BAIAP3, BAMBI,
BANF1, BATF3, BAZ2B, BCAM, BCAP29, BCAT1, BCL11A, BCL2L11, BCLAF1, BCR, BCRP2, BDH2, BDKRB2, BEGAIN, BEND3, BEST2, BEX2, BGN, BHLHE41, BHMT, BICD2, BICDL1, BICDL2, BIK, BLK,
BMAL2, BMERB1, BMI1, BMP7, BMPER, BMS1, BNC1, BNC2, BOC, BPHL, BPI, BRAF, BRAP, BRK1, BSDC1, BSPRY, BTBD17, BTBD9, BTC, C10orf105, C10orf71, C11orf71, C11orf87, C11orf96, C12orf56,
C12orf75, C18orf32, C1orf105, C1orf198, C1orf21, C1orf35, C1QL1, C1QL2, C1QTNF1, C1QTNF2, C1QTNF4, C1QTNF9, C2CD4C, C2orf15, C3orf70, C3orf80, C4orf36, C8orf34, C8orf44, C8orf44-SGK3, C9orf50, CA2, CA3, CA4, CA6,
CA7, CABLES1, CABP2, CABP7, CABYR, CACNA1A, CACNA1D, CACNA1E, CACNA1G, CACNB2, CACNB4, CACNG2, CACNG4, CACNG6, CACNG8, CADPS, CADPS2, CAHM, CALCA, CALCR, CALR, CAMK2B, CAMK2N1, CAMK2N2, CAMK4,
CAMSAP2, CAMSAP3, CAP2, CAPN3, CAPN9, CARD19, CARMIL1, CARMIL3, CASC15, CASP6, CASQ2, CAST, CASZ1, CATSPERD, CAV1, CAV2, CAV3, CAVIN3, CBFA2T3, CBFB, CBLL1, CBR3, CBX3P2, CBX5, CCDC110,
CCDC116, CCDC140, CCDC15, CCDC160, CCDC170, CCDC181, CCDC184, CCDC185, CCDC3, CCDC38, CCDC39, CCDC40, CCDC6, CCDC63, CCDC71L, CCDC73, CCDC85A, CCDC85C, CCK, CCKAR, CCKBR, CCNA1, CCNA2, CCND1, CCND3,
CCNJL, CCNO, CCR5, CCSER1, CD177, CD1D, CD27, CD276, CD302, CD38, CD44, CD83, CD9, CDC14B, CDC27, CDC42BPA, CDC42EP3, CDC42EP4, CDC42EP5, CDCA7L, CDCA8, CDH13, CDH22, CDH23, CDH3,
CDH6, CDHR3, CDK5, CDK5R2, CDK6, CDKL5, CDKN2AIP, CDKN2C, CDS1, CDX2, CDYL2, CECR2, CELF4, CEMIP, CENPP, CEP112, CEP70, CEP83, CERCAM, CERKL, CERS6, CETN1, CFAP276, CFAP298, CFAP74,
CFAP97, CFAP97D1, CFTR, CGNL1, CHAD, CHCHD4, CHD7, CHDH, CHEK2P2, CHN2, CHP2, CHPT1, CHRD, CHRDL2, CHRM2, CHRNA3, CHRNA7, CHRNA9, CHRNB4, CHST1, CHST14, CHST15, CHST2, CHST4, CHST5,
CHST8, CHSY1, CIAO2A, CIBAR1, CIBAR1-DT, CIDEA, CIMIP1, CIRSR, CITED1, CITED2, CKAP4, CKAP5, CLASP1, CLDN19, CLDN25, CLEC2L, CLEC4F, CLGN, CLIC6, CLIP4, CLMN, CLMP, CLSTN1, CLTCL1, CLXN,
CMPK1, CMTM2, CMTM7, CMTM8, CNIH1, CNIH3, CNN3, CNNM3, CNOT10, CNOT4, CNOT6L, CNPY1, CNR1, CNTFR, CNTN2, COBL, COG2, COL12A1, COL13A1, COL15A1, COL19A1, COL23A1, COL24A1, COL4A1, COL4A2,
COL5A1, COL5A3, COL6A2, COL9A2, COL9A3, COLCA1, COLEC12, COMMD3, COMMD3-BMI1, COMP, COQ4, CORO2B, COX6B2, COXFA4L3, CPAMD8, CPLANE1, CPSF3, CR1L, CRABP1, CRACDL, CRCT1, CREG2, CRELD1, CRHBP, CRIPTO,
CRLF1, CRTAP, CRX, CRYBA2, CRYBG1, CSNK1A1L, CSPG5, CSRP1, CSRP2, CT47B1, CTCFL, CTDSP2, CTDSPL, CTNNB1, CTRB2, CTSB, CTSV, CTU2, CUX1, CWH43, CX3CR1, CXADR, CXCL12, CXCL16, CXCR3,
CXCR4, CXorf58, CYB5R5, CYBA, CYFIP1, CYP11A1, CYP1A1, CYP24A1, CYP27A1, CYP2E1, CYP2S1, CYP2W1, CYP39A1, CYP46A1, CYP4F22, CYP4V2, CYP51A1, CYP8B1, CYREN, CYRIA, CYS1, DACT1, DALRD3, DAO, DAP,
DAZAP2, DBF4, DBX1, DBX2, DCAF12, DCAF6, DCLRE1B, DCST1, DCST2, DCUN1D2, DDAH2, DDB1, DDX1, DDX31, DDX39B, DEFB136, DEGS1, DENND11, DENND2A, DENND3, DENND5B, DEPTOR, DGAT2, DGCR2, DGCR5,
DGCR6L, DGCR8, DGKG, DGKI, DGKZ, DHRS12, DIO3, DIPK2A, DISC1, DISP3, DKK3, DLD, DLEC1, DLG3, DLG5, DLGAP3, DLGAP4, DLK2, DLX1, DLX2, DLX3, DLX4, DLX5, DMRT1, DMRT2,
DMRT3, DMRTA2, DNAAF6, DNAH2, DNAI2, DNAJB9, DNAJC22, DNAJC25, DNAJC25-GNG10, DNM3, DOCK4, DOCK5, DOK7, DPP3, DPP6, DPP7, DPYSL5, DRC9, DRD1, DRD2, DRGX, DSC3, DSCAM, DSCAML1, DSP,
DTL, DTNB, DTWD1, DTX1, DTX4, DUS3L, DUSP15, DUSP19, DUSP26, DUSP4, DUSP9, DXO, DYDC1, DYDC2, DYNC1H1, DYNLT1, DYNLT2, DYRK1A, EBF1, EBF2, EBF3, EBF4, ECE1, ECE2, ECRG4,
ECT2L, EDC3, EDIL3, EEF1A2, EEF1G, EFCAB11, EFCAB13, EFCC1, EFNA2, EFR3B, EFS, EGFLAM, EGFR, EHMT1, EIF1AD, EIF1B, EIF4E, EIF4ENIF1, EIF5B, ELAPOR1, ELF3, ELF5, ELFN2, ELMO1, ELOA2,
ELOA3BP, ELOA3P, ELOVL2, ELOVL7, EMBP1, EMILIN2, EMILIN3, EML5, EML6, EMX1, EMX2, EMX2OS, EN2, ENAH, ENC1, ENDOV, ENO1, ENO1-AS1, ENO4, ENPP6, ENTPD2, ENTPD3-AS1, ENTREP1, EPAS1, EPB41L4A,
EPC1, EPC2, EPCIP, EPCIP-AS1, EPHA10, EPHA5, EPHB2, EPM2AIP1, EPS8, EPSTI1, ERBB3, ERC2, ERMARD, ERO1B, ERRFI1, ERVMER34-1, ESCO1, ESPN, ESS2, ESYT2, ETNK1, ETNK2, ETS2, ETV3, ETV7,
EVA1B, EVA1C, EVX1, EVX2, EXOC3L4, EYA4, EZH2, F10, F13A1, F2RL1, F3, FAAP100, FADS6, FAH, FAM107B, FAM110D, FAM111B, FAM120A2P, FAM13A, FAM149A, FAM151B, FAM163A, FAM167A, FAM171A1, FAM171B,
FAM181A-AS1, FAM181B, FAM184B, FAM20A, FAM215A, FAM219B, FAM227B, FAM43B, FAM78B, FAM81A, FAM81B, FAM89A, FANCF, FANCI, FANK1, FARP1, FAS, FAS-AS1, FASN, FAT1, FAXC, FBLN5, FBN3, FBP1, FBP2,
FBXL15, FBXL21P, FBXO38, FBXO42, FBXO6, FBXW11, FCER2, FCHSD2, FCRL6, FERMT1, FERMT2, FEV, FEZF2, FFAR1, FFAR2, FFAR4, FGD3, FGD5, FGF14, FGF17, FGF20, FGF3, FGF5, FGF6, FGF9,
FGFR1, FH, FHOD1, FHOD3, FJX1, FKBP5, FLJ36000, FLJ42351, FLNA, FLNC, FLT1, FLT3, FLT4, FMN2, FMNL2, FNBP1, FNDC1, FOXA2, FOXB1, FOXD1, FOXE1, FOXF1, FOXF2, FOXJ1, FOXL2,
FOXL2NB, FOXN3, FOXN4, FOXO1, FOXP2, FRAS1, FREM2, FREM3, FRG1, FRG1BP, FRMD4A, FRMD6-AS1, FRMD8P1, FRMPD1, FRMPD2, FRY, FRZB, FSCN1, FSCN2, FSCN3, FST, FSTL1, FUCA1, FUCA2, FXYD4,
FXYD6, FXYD6-FXYD2, FYN, FYTTD1, FZD6, FZD8, G3BP1, GABBR2, GABRA5, GABRG1, GABRG3, GAD2, GADD45G, GADL1, GALNT16, GALNT3, GALNT5, GANC, GAPDHS, GAREM1, GARIN1A, GARIN1B, GARIN4, GARNL3, GART,
GAS2, GASK1A, GATA3, GATA4, GATA6, GBX1, GBX2, GDF6, GFER, GFI1, GFOD1, GFPT2, GFRA1, GFUS, GGPS1, GGTA1P, GGTLC2, GHRH, GIMAP7, GIMAP8, GJA1, GJA4, GJB2, GJB6, GJC1,
GJD4, GLB1L3, GLCE, GLDC, GLE1, GLI4, GLIPR2, GLIS1, GLIS3, GLP1R, GLT8D2, GML, GMPR, GNA14, GNAL, GNAO1, GNAO1-AS1, GNAS, GNB1L, GNG11, GNG12, GNGT2, GNPDA1, GOLGA4, GOLM1,
GORASP1, GP1BB, GPAT3, GPATCH8, GPBP1, GPC5, GPC6, GPD1L, GPI, GPNMB, GPR101, GPR12, GPR143, GPR149, GPR155, GPR158, GPR161, GPR17, GPR20, GPR37, GPR37L1, GPR4, GPR50, GPR88, GPRC5B,
GPRIN3, GPSM2, GRAMD1C, GREB1L, GREM1, GRID1, GRIK1, GRIN1, GRK1, GRM8, GRP, GRPEL1, GSC, GSC2, GSDME, GSG1L, GSTM2P1, GSX2, GTF3A, GTF3C4, GTF3C5, GTPBP3, GUCA2B, GUCY1A2, GUCY2D,
H1-2, H1-7, H19, H2AC1, H2AC13, H2AC20, H2BC1, H2BC13, H2BC21, H3-3A, H3C10, H3P6, HACL2, HAL, HAND1, HAP1, HAPLN1, HBP1, HCAR1, HCAR2, HCCAT5, HCFC1, HCG4, HCK, HCN2,
HCRTR1, HDAC7, HDGF, HDGFL3, HEBP2, HECA, HECW1, HECW2, HEG1, HERC3, HERC6, HES2, HES3, HEY2, HEYL, HHIPL1, HIF1A, HIGD1A, HILPDA, HINT1, HIRA, HIVEP2, HIVEP3, HLA-L, HLF,
HLX, HMGA1P7, HMGA2, HNF4A, HNRNPA1, HNRNPA1P10, HNRNPK, HOMER1, HOMER2, HOXA2, HOXB13, HOXC10, HOXC11, HOXC12, HOXD10, HOXD12, HOXD4, HOXD8, HOXD9, HPCA, HPGD, HPSE2, HRG, HRH2, HRH3,
HRK, HS6ST3, HSP90AB1, HSPA4L, HSPG2, HTR1D, HTR2A, HTR3A, HTR5A, HTR6, HTR7, HUNK, HUWE1, ICAM5, ICOSLG, ID3, IER2, IFFO2, IFITM1, IFNLR1, IFT56, IGDCC4, IGF2R, IGFBP1, IGFBP7,
IGLL5, IGSF3, IHH, IKZF3, IL11, IL15RA, IL17C, IL17D, IL17RB, IL17RD, IL1RAPL2, IL20RA, IL21R, IL27, ILDR2, IMPDH1, INAVA, INSM2, INSRR, INSYN1, INTS14, INTS7, IPO5, IPO7, IQSEC2,
IRF5, IRGC, IRX1, IRX4, ISLR2, ISM2, ITGA11, ITGA2, ITGA3, ITGA9, ITGAD, ITGAV, ITGB1BP1, ITGB4, ITGB7, ITIH3, ITPKA, ITPKB, ITPR1, ITPR2, JAK2, JCAD, JHY, JMJD4, JMY,
JPH3, JPH4, JPT1, JUN, KAAG1, KANK1, KANK4, KARS1, KAT6B, KAZN, KBTBD11, KCNA1, KCNA4, KCNB2, KCNC2, KCNC4, KCND2, KCND3, KCNE2, KCNF1, KCNG1, KCNH1, KCNH2, KCNH3, KCNH8,
KCNJ10, KCNJ12, KCNJ5, KCNJ6, KCNK15, KCNK3, KCNMA1, KCNMB4, KCNQ1OT1, KCNS1, KCNS3, KCP, KCTD19, KCTD3, KDM2B, KDM5B, KDM7A, KDR, KHDC3L, KHDRBS1, KHDRBS3, KIAA0087, KIAA1210, KIAA1217, KIAA1328,
KIAA1549, KIAA1755, KIF13A, KIF17, KIF24, KIF26B, KIF5C, KIF9, KIRREL2, KIRREL3, KITLG, KLF12, KLF14, KLF4, KLF7, KLHDC7A, KLHL13, KLHL18, KLHL2, KLHL21, KLHL25, KLHL36, KLK10, KLK14, KLK4,
KMT2E, KMT5B, KNCN, KNDC1, KPNA6, KRT14, KRT16, KRT23, KRT28, KRT7, KRT71, KRT73, KRT74, KRT75, KRT76, KRT85, KRT86, KRT9, KRTAP10-2, KRTAP10-3, KRTAP10-4, KRTAP10-7, KRTAP5-8, KRTDAP, KYAT1,
L3MBTL1, L3MBTL3, LAD1, LAMA1, LAMA3, LAMA4, LAMC2, LARP6, LAYN, LBH, LBX1, LBX2, LDLRAD4, LEMD1, LEO1, LETM1, LGALS3, LGI1, LGI2, LGR5, LGR6, LHFPL2, LHFPL3, LHFPL4, LHFPL6,
LHX1, LHX2, LHX4, LHX5, LHX6, LHX9, LILRA5, LILRB4, LILRB5, LIMCH1, LIMS2, LIN28A, LINC00028, LINC00111, LINC00114, LINC00160, LINC00163, LINC00244, LINC00273, LINC00310, LINC00319, LINC00526, LINC00574, LINC00612, LINC01558,
LINC02909, LINGO3, LITAF, LMAN1L, LMLN, LMO1, LMX1A, LOC100126784, LOC100128531, LOC100132356, LOC100132891, LOC100192426, LOC100270746, LOC100287846, LOC100288974, LOC100294362, LOC100506023, LOC100506585, LOC100506801, LOC100507472, LOC100507600, LOC100507651, LOC100652770, LOC143666, LOC148709,
LOC153684, LOC154449, LOC155060, LOC221122, LOC283731, LOC283856, LOC284080, LOC284379, LOC284648, LOC284798, LOC284865, LOC284950, LOC286083, LOC286189, LOC339529, LOC344967, LOC375196, LOC388942, LOC392232, LOC401010, LOC401463, LOC440028, LOC440600, LOC554223, LOC63930,
LOC642236, LOC643802, LOC644961, LOC646903, LOC648691, LOC653486, LOC727710, LOC728175, LOC728743, LOC729080, LOC729911, LOC729966, LOC729970, LOC730101, LONP1, LONRF2, LONRF3, LRAT, LRATD1, LRCH1, LRFN3, LRGUK, LRIG2, LRP11, LRP2,
LRP4, LRRC10B, LRRC14B, LRRC2, LRRC20, LRRC26, LRRC30, LRRC36, LRRC38, LRRC43, LRRC55, LRRC73, LRRC8A, LRRFIP1, LRRFIP2, LRRIQ4, LRRK2, LRRN1, LRRTM1, LSM3, LTBP2, LTN1, LVRN, LY6D, LY6K,
LY6S-AS1, LY75, LY75-CD302, LY86, LYPD2, LYPD3, LYPD6, LYSMD1, LZIC, LZTR1, MAB21L1, MACO1, MACROD1, MACROH2A2, MAG, MAGEL2, MAGI1, MAGI3, MALL, MALT1, MAMDC2, MAML3, MAMLD1, MAN1A1, MAN2C1,
MANEAL, MAP1LC3B2, MAP2K1, MAP3K4, MAP6, MAP7, MAP7D1, MAP9, MAPK1, MAPK14, MAPK4, MAPT, MARCHF4, MARCHF6, MARCHF7, MARCKS, MARK1, MAST4, MATK, MATN2, MATN3, MB21D2, MBLAC2, MBOAT1, MBP,
MC5R, MCEE, MCF2L-AS1, MCIDAS, MCOLN2, MCOLN3, MCTP1, MCUB, MDC1, MDFI, MDGA1, MDH1, ME3, MECOM, MED12L, MED15, MED27, MEDAG, MEFV, MEGF11, MEIS1, MEOX1, MERTK, MEST, METAP1D,
METRNL, METTL24, MFNG, MFSD1, MGAT2, MGAT4A, MGAT5B, MICAL3, MID2, MINAR1, MIR10B, MIR1228, MIR1231, MIR124-1, MIR124-3, MIR1247, MIR1253, MIR126, MIR1272, MIR1275, MIR1282, MIR1286, MIR129-2, MIR1306, MIR130B,
MIR139, MIR142, MIR1471, MIR147B, MIR1539, MIR17, MIR17HG, MIR185, MIR18A, MIR191, MIR199B, MIR19A, MIR19B1, MIR200A, MIR200B, MIR208A, MIR208B, MIR20A, MIR301B, MIR3131, MIR3154, MIR3185, MIR34A, MIR3616, MIR3618,
MIR3621, MIR3648-1, MIR3665, MIR3687-1, MIR369, MIR381, MIR409, MIR410, MIR412, MIR425, MIR4253, MIR4298, MIR4310, MIR4322, MIR4461, MIR4468, MIR4472-1, MIR4488, MIR4497, MIR4508, MIR4519, MIR4526, MIR4634, MIR4674, MIR4683,
MIR4684, MIR4686, MIR4783, MIR4785, MIR487B, MIR539, MIR541, MIR656, MIR663A, MIR663B, MIR7-3, MIR7-3HG, MIR759, MIR889, MIR9-1, MIR9-2HG, MIR9-3, MIR92A1, MIXL1, MKRN1, MKRN2, MLH1, MLLT10P1, MLST8, MMD,
MMP24, MMP25, MMP28, MMP9, MMS19, MNAT1, MNX1, MOB3C, MOCOS, MORF4L2, MOS, MOXD1, MPC2, MPHOSPH10, MPO, MPP2, MPPED2, MPZL2, MRC2, MRGPRD, MRGPRG, MRGPRX1, MRPL17, MRPL37, MRPL40,
MRPL44, MRPL57, MRPS22, MRPS33, MS4A15, MSANTD2, MSC, MSGN1, MSI1, MSMB, MSRB3, MST1P2, MSX2P1, MT1A, MT1B, MT1DP, MT1E, MT1IP, MT1JP, MT1M, MT3, MTA2, MTARC1, MTARC2, MTR,
MTRNR2L1, MTUS1, MUC20, MUC6, MVB12B, MYBPH, MYCBP2, MYCL, MYCN, MYCNOS, MYD88, MYEF2, MYH11, MYL12A, MYL2, MYLK4, MYO1E, MYO1F, MYO5A, MYO5C, MYO6, MYO9A, MYOC, MYOCD, MYOG,
MYOM2, MYOZ1, MYRIP, MYT1, N4BP2, NAA16, NADK, NAGLU, NAIF1, NALF1, NANOS1, NAPEPLD, NAV1, NBL1, NBPF1, NCALD, NCAM1, NCAPG2, NCBP1, NCKAP1, NCOA4, NCR3LG1, NDFIP2, NDN, NDNF,
NDRG1, NDRG4, NDST3, NDUFAF3, NDUFB11, NDUFC2, NDUFC2-KCTD14, NDUFS7, NDUFV1, NECAB1, NECTIN1, NEK3, NEK7, NEK8, NELFB, NELL1, NEU1, NEU2, NEURL1, NEURL1B, NEUROD2, NEUROG2, NEUROG3, NFAM1, NFATC2,
NFE2, NFIC, NFKBID, NGFR, NGLY1, NHSL1-AS1, NHSL2, NIPAL3, NIPAL4, NKAIN1, NKAIN3, NKAPP1, NKD1, NKIRAS1, NKPD1, NKX2-1, NKX2-2, NKX2-5, NKX2-6, NKX3-1, NKX6-3, NLGN1, NME1, NME1-NME2, NMNAT1,
NMNAT2, NMUR1, NOB1, NOG, NOL12, NOL8, NOL9, NOS1, NOS2, NOTCH1, NOTCH2NLA, NOTCH3, NOTO, NOTUM, NPAS1, NPAS4, NPDC1, NPFFR2, NPHS1, NPHS2, NPNT, NPPB, NPPC, NPR1, NPR3,
NPY5R, NR0B1, NR2E1, NR4A3, NR5A2, NR6A1, NRARP, NRCAM, NRG1, NRG2, NRG4, NRK, NRON, NRP1, NRP2, NRROS, NSD2, NSMAF, NSUN4, NSUN7, NT5C1A, NT5E, NTF3, NTN4, NTNG2,
NUAK2, NUDT15, NUDT2, NUDT8, NUMBL, NUP210, NUP62CL, NUSAP1, NUTM1, NXPH1, NXPH3, OCEL1, OCIAD1, OCLN, ODAD2, ODR4, OGDHL, OIP5, OLFML2B, OLIG2, ONECUT2, ONECUT3, OPHN1, OPRD1, OR1J4,
OR1L8, OR51B5, OR52E2, ORM2, OSBP2, OSBPL10, OSBPL1A, OSBPL6, OSMR, OSR1, OTOP1, OTOP2, OTOS, OTP, OTULINL, OTX2, OTX2-AS1, OVOL2, OXGR1, OXR1, OXSM, OXSR1, P2RX6, P2RX6P, P4HA1,
PABPC3, PACSIN3, PAG1, PAIP1, PAK6-AS1, PALD1, PALM2AKAP2, PALS2, PAM, PAMR1, PAPLN, PAPOLA, PAQR5, PARD3, PARM1, PARP12, PARP8, PAX3, PAX4, PAX5, PAX6, PAX6-AS1, PAX7, PAX8, PAXBP1,
PAXBP1-AS1, PBX3, PCDH1, PCDH10, PCDHGA5, PCDHGB3, PCDHGC3, PCDHGC4, PCDHGC5, PCK1, PCNX1, PDCD10, PDCD6, PDE1C, PDE4B, PDE4DIP, PDE5A, PDE6B, PDE8B, PDE9A, PDGFRA, PDK1, PDK4, PDLIM3, PDX1,
PDZRN4, PEG10, PELI2, PEPD, PERM1, PERP, PFKM, PFKP, PFN2, PGCKA1, PGGT1B, PGM1, PGR, PHC2, PHF21B, PHF24, PHLDA3, PHOX2B, PHRF1, PHYH, PHYHIP, PI4KA, PIANP, PIAS1, PICALM,
PIEZO1, PIGP, PIK3AP1, PIK3CA, PIK3CD, PIK3R3, PITPNM3, PJA2, PKNOX2, PKP1, PKP2, PLA2G12A, PLA2G1B, PLA2G5, PLA2G7, PLA2R1, PLAC9, PLAGL2, PLAU, PLCG2, PLCH2, PLCL2, PLCXD3, PLD5, PLEKHA1,
PLEKHA8P1, PLEKHG1, PLEKHG4B, PLEKHG6, PLEKHG7, PLIN4, PLK5, PLLP, PLOD2, PLPP1, PLPP3, PLPPR4, PLS3, PLSCR4, PLXDC1, PLXDC2, PLXNA4, PLXND1, PM20D2, PNMA8A, PNOC, PNPLA5, PODN, PODXL, POFUT1,
POFUT4, POLD4, POLG2, POLR1G, POLR3G, POLRMT, POMC, POPDC1, POPDC1-AS1, POU2AF3, POU3F1, POU4F2, POU4F3, PP12613, PPARA, PPIF, PPIH, PPIL2, PPL, PPM1E, PPM1F, PPM1H, PPM1N, PPP1R13B, PPP1R13L,
PPP1R15A, PPP1R16B, PPP1R26, PPP1R36, PPP1R42, PPP2R2C, PPP3CA, PPP3CA-DT, PPP3CB, PPP4R1, PPP4R3A, PPP4R4, PRAC1, PRAC2, PRAME, PRDM12, PRDM13, PRDM14, PRDM15, PRDM2, PRDM6, PRDX6, PRELID3A, PREX2, PRICKLE1,
PRIMA1, PRKAA2, PRKAG2, PRKAR2B, PRKCG, PRKD1, PRKG1, PRM2, PRMT2, PRMT2IP, PRMT8, PRODH, PRODH2, PROSER2, PROX1, PRPF40A, PRPF40B, PRPH2, PRR15, PRR35, PRRG4, PRRT1, PRRT3, PRRT4, PRRX1,
PRSS1, PRSS22, PRSS23, PRSS3, PRSS36, PRSS42P, PRSS56, PRTG, PRXL2A, PSD, PSEN2, PSMG1, PTBP1, PTENP1, PTGDR, PTGER2, PTGES, PTGES3, PTGS2, PTK7, PTP4A2, PTPDC1, PTPN13, PTPN14, PTPN23,
PTPN3, PTPRF, PTPRJ, PTPRZ1, PXYLP1, PYGO1, QKI, QPCT, QRFPR, QSER1, RAB11FIP4, RAB14, RAB15, RAB18, RAB29, RAB2A, RAB30, RAB31, RAB39A, RAB5A, RAB6D, RAB9B, RABGAP1L, RABL6, RAC3,
RAD23B, RAD51AP2, RAET1L, RAI2, RALBP1, RALGAPB, RANBP1, RAP1GAP, RAP2B, RAPGEF4, RARB, RASA3, RASGRP1, RASL11B, RASL12, RASSF2, RASSF8, RAVER2, RBBP8NL, RBFOX3, RBM10, RBM15, RBM24, RBM46, RBM47,
RBM7, RBMS1, RBMX2, RBP1, RBP3, RBPMS2, RCAN1, RCC1, REC114, RECK, REEP1, REEP4, RET, RETREG1, RFTN1, RFX4, RFX6, RFX8, RGL1, RGL2, RGL3, RGS17, RGS2, RGS22, RHBDL2,
RHBDL3, RHCG, RIC3, RIIAD1, RING1, RIPPLY2, RMI1, RND3, RNF125, RNF130, RNF138P1, RNF144B, RNF145, RNF150, RNF166, RNF175, RNF180, RNF183, RNF186, RNF187, RNF19A, RNF212, RNF220, RNF32, RNF32-DT,
RNF39, RNFT1, RNU11, RO60, ROCK1P1, RORA, RPGR, RPL10, RPL15, RPL32, RPL36AL, RPL38, RPP25, RPRM, RPRML, RPS26, RPS26P11, RPS27L, RPS3A, RPS6KA2, RPSAP52, RRAGD, RRAS, RRM2, RRN3P1,
RSBN1L, RSPO1, RSPO2, RSPO3, RTL10, RTL4, RTN1, RTN2, RTN3, RTN4, RTN4R, RTN4RL2, RTP3, RUBCN, RUBCNL, RUFY2, RUNX1T1, RXRG, S100A10, S100B, S1PR1, S1PR2, S1PR3, S1PR5, SACK1A,
SACK1C, SALL1, SAMD5, SAPCD2, SASH1, SBSN, SCAMP5, SCARA3, SCARF2, SCGB1C1, SCGB2A1, SCGB3A1, SCIN, SCML4, SCN4B, SCN5A, SCN8A, SCNM1, SCRN3, SCRT1, SCTR, SCUBE2, SCUBE3, SDC2, SDF2,
SDF2L1, SDHAF3, SDR16C5, SELENOT, SELENOV, SEMA3A, SEMA4A, SEMA5A, SEMA5B, SEMA6A, SEMA7A, SENP1, SEPTIN3, SEPTIN4, SERPIND1, SERPINE2, SERPINI1, SERTAD4, SERTAD4-AS1, SERTM1, SESTD1, SETD2, SETD5, SETD7, SEZ6,
SFRP1, SFRP2, SFSWAP, SFTA3, SFTPA2, SGCB, SGCE, SGIP1, SGK3, SGMS2, SGO1, SH2D4A, SH3BGRL3, SH3BP2, SH3GL3, SH3KBP1, SH3PXD2A, SH3PXD2B, SH3RF1, SHANK1, SHB, SHC3, SHE, SHISA2, SHISA3,
SHISA9, SHISAL2B, SHROOM4, SIDT1, SIGLEC5, SIGLEC7, SIM1, SIRPA, SIX1, SIX6, SKA3, SKOR1, SLAIN1, SLAMF8, SLBP, SLC10A1, SLC12A2, SLC16A10, SLC16A14, SLC16A2, SLC16A8, SLC16A9, SLC17A7, SLC17A8, SLC19A1,
SLC19A2, SLC1A1, SLC1A2, SLC20A1, SLC22A15, SLC22A17, SLC22A2, SLC22A23, SLC22A3, SLC24A4, SLC25A1, SLC25A24, SLC25A25, SLC25A27, SLC25A37, SLC25A40, SLC25A43, SLC25A51, SLC25A52, SLC26A5, SLC27A4, SLC2A12, SLC2A13, SLC2A5, SLC30A3,
SLC30A4, SLC34A2, SLC35A4, SLC35F3, SLC38A2, SLC38A3, SLC38A8, SLC3A2, SLC44A1, SLC47A1, SLC47A2, SLC4A11, SLC4A2, SLC4A3, SLC4A5, SLC4A8, SLC51A, SLC6A1, SLC6A12, SLC6A18, SLC6A20, SLC6A5, SLC7A6, SLC9D1, SLCO5A1,
SLFN11, SLFN13, SLFN5, SLIT2, SMAD1, SMAD3, SMAD6, SMAD7, SMARCA2, SMCHD1, SMG7, SMG7-AS1, SMIM10, SMIM11, SMIM20, SMIM43, SMOC1, SMOC2, SMTNL2, SNAI1, SNAI2, SNAP29, SNAP47, SNCAIP, SNED1,
SNHG1, SNHG28, SNHG3, SNHG7, SNORA14B, SNORA17A, SNORA3A, SNORA3B, SNORA65, SNORA70, SNORA7A, SNORD24, SNORD25, SNORD26, SNORD27, SNORD28, SNORD35B, SNORD36A, SNORD36B, SNORD36C, SNORD58C, SNORD60, SNTB1, SNTG2, SNX1,
SNX16, SNX31, SOBP, SOD1, SON, SORCS1, SORL1, SOST, SOWAHB, SOX14, SOX17, SOX21, SOX5, SOX9, SP9, SPAG1, SPART-AS1, SPATA13, SPATA22, SPATC1L, SPICE1, SPOCD1, SPON1, SPSB4, SPTAN1,
SPTBN1, SPTSSB, SPX, SQOR, SRD5A2, SRGAP3, SRPX, SRRM2, SS18, SSBP1, SSBP4, SSPN, SSTR2, SSTR4, SSU72, SSUH2, ST3GAL6, ST6GALNAC4, ST6GALNAC5, ST6GALNAC6, ST7, ST7-AS1, ST7-OT4, ST8SIA6, STAC2,
STAMBPL1, STARD3, STEAP2, STEAP4, STK10, STK33, STMN2, STMP1, STOM, STOX1, STPG1, STRIP2, STT3B, STX10, STX16, STX16-NPEPL1, STX1B, STX3, STXBP5, STXBP6, SULF2, SULT2B1, SUPT6H, SUSD4, SUSD5,
SV2C, SVEP1, SVIL, SVOPL, SYDE1, SYN2, SYNE1, SYNE2, SYNE3, SYNJ1, SYNJ2, SYPL1, SYPL2, SYT15, SYT2, SYT3, SYT6, SYT7, SYT9, TAC1, TACC1, TACR1, TACR2, TAF1C, TAF8,
TAGLN3, TAL1, TAMM41, TANC1, TANGO2, TARS1, TAS1R1, TBC1D1, TBC1D12, TBC1D16, TBC1D30, TBC1D4, TBC1D8, TBR1, TBX4, TBX5, TBXT, TCEAL5, TCHP, TCP11L2, TDP1, TDRD10, TDRD5, TDRD7, TEAD1,
TEKT3, TENM4, TERF2IP, TET1, TFAP2A, TFAP2C, TFAP2D, TFAP2E, TFEB, TFPI2, TFR2, TGFA, TGFB1, TGFBI, TGFBR2, TGS1, THAP12, THAP5, THAP7, THAP7-AS1, THAP8, THAP9, THBS4, THY1, TIAM1,
TIGD2, TIMCC, TIMM17A, TIMP2, TKFC, TKTL2, TLCD1, TLCD5, TLE4, TLL1, TLL2, TLR2, TLX1, TLX1NB, TM4SF5, TM7SF2, TMA16, TMBIM4, TMC2, TMCC2, TMCO4, TMED4, TMEFF1, TMEFF2, TMEM105,
TMEM117, TMEM121, TMEM132C, TMEM132D, TMEM132E, TMEM132E-DT, TMEM141, TMEM150A, TMEM150C, TMEM151B, TMEM158, TMEM163, TMEM168, TMEM170B, TMEM171, TMEM178A, TMEM179, TMEM181, TMEM185A, TMEM187, TMEM191A, TMEM202, TMEM213, TMEM215, TMEM221,
TMEM222, TMEM229A, TMEM233, TMEM243, TMEM255A, TMEM26, TMEM35A, TMEM40, TMEM43, TMEM50B, TMEM51, TMEM51-AS1, TMEM59L, TMEM61, TMEM68, TMEM87A, TMPRSS13, TMSB15A, TMSB4X, TMUB1, TNFRSF11A, TNFRSF21, TNNI1, TNPO3, TOMM20,
TOMM6, TOP3B, TOR3A, TOX, TOX3, TP53BP1, TP53I11, TPGS2, TPI1P2, TPM1, TPR, TPRX1, TPST1, TPTEP1, TRH, TRHDE, TRIM2, TRIM29, TRIM36, TRIM4, TRIM44, TRIM67, TRIM71, TRMO, TRMT11,
TRMT2A, TRPC1, TRPC3, TRPC5, TRPM2, TRPM5, TRPM6, TRPV4, TRUB2, TSC22D1, TSHZ2, TSLP, TSPAN1, TSPAN11, TSPAN12, TSPAN5, TSPOAP1, TSPYL6, TSSK1B, TSSK2, TSTD2, TTBK1, TTC13, TTC21A, TTC3,
TTC39A, TTC9, TTL, TTLL10, TTLL11, TTLL2, TTLL6, TTLL9, TUBA1A, TUBB4A, TUBB4B, TUBB8, TXN, TXNDC2, TXNDC9, UBALD1, UBE2E2, UBE2G2, UBE2H, UBE2N, UBE2Q2, UBL3, UBL4A, UBL4B, UBN2,
UBTD1, UCHL5, UCK2, UCP1, UCP2, UGCG, UGP2, UGT3A2, ULBP2, UMODL1, UMODL1-AS1, UNC5A, UNC5B, UNC5C, UPP1, USH1G, USP10, USP13, USP17L2, USP18, USP3, UST, VAMP8, VAT1L, VAV3,
VAX1, VAX2, VCAN, VCL, VCPIP1, VEGFA, VEPH1, VGLL2, VGLL4, VILL, VKORC1, VPREB1, VPS13C, VPS9D1, VRK2, VSIG10, VSNL1, VSTM1, VSTM4, VSX1, VSX2, VWA1, VWA2, VWA3A, VWA5B2,
WAS, WASL, WDFY4, WDPCP, WDR54, WDR62, WDR74, WDR91, WEE1, WFDC2, WFIKKN2, WLS, WNT1, WNT11, WNT3A, WNT6, WNT7A, WNT9A, WNT9B, WRNIP1, WTAP, WWC2, WWC2-AS2, WWTR1-AS1, XKRX,
XPC, XRCC2, XYLB, XYLT1, YDJC, YES1, YPEL2, YPEL5, ZACN, ZBED11, ZBP1, ZBTB1, ZBTB14, ZBTB18, ZBTB25, ZBTB47, ZBTB7C, ZBTB8A, ZC3H12C, ZC3H15, ZC3HAV1, ZCCHC12, ZCCHC18, ZDHHC11, ZDHHC14,
ZDHHC2, ZEB1, ZEB1-AS1, ZFHX3, ZFP69B, ZFPM2, ZFR, ZFTA, ZFYVE16, ZFYVE28, ZG16B, ZHX1, ZHX1-C8orf76, ZHX2, ZIC1, ZIC4, ZMPSTE24, ZMYND11, ZMYND15, ZNF146, ZNF24, ZNF271P, ZNF276, ZNF277, ZNF280A,
ZNF280B, ZNF32, ZNF335, ZNF354B, ZNF391, ZNF396, ZNF398, ZNF425, ZNF436, ZNF436-AS1, ZNF462, ZNF483, ZNF503, ZNF503-AS1, ZNF503-AS2, ZNF542P, ZNF555, ZNF565, ZNF571, ZNF595, ZNF608, ZNF660, ZNF662, ZNF663P, ZNF677,
ZNF703, ZNF704, ZNF718, ZNF74, ZNF77, ZNF777, ZNF800, ZNF827, ZNF831, ZNF850, ZNF853, ZNF860, ZNRF4, ZSCAN10, ZSCAN30, ZSWIM5, ZSWIM6

Gene list: SUZ12_K562_hg19_1
